# Fc-epsilon receptor signaling pathway

Organism: Xenopus tropicalis
Source: Gene Ontology annotations
Aspect: biological process
Evidence codes: IBA biological aspect of ancestor

The series of molecular signals initiated by the binding of the Fc portion of immunoglobulin E (IgE) to an Fc-epsilon receptor on the surface of a target cell, and ending with the regulation of a downstream cellular process, e.g. transcription. The Fc portion of an immunoglobulin is its C-terminal constant region.

Genes annotated directly (1):
- fcer1g (Fc epsilon receptor Ig): involved in, IBA

Identifier: GO:0038095
Synonyms: Fc-epsilon receptor signalling pathway
Parent terms: is a Fc receptor signaling pathway
